Organism: Saccharomyces cerevisiae S288C
Source: Alliance of Genome Resources disease annotations
Evidence codes: IEA electronic annotation

Associated genes (1):
- GEF1 (Gef1p): implicated via orthology, IEA based on CLCN5 (Hsa)

Disease: Dent disease 1
A Dent disease that is characterized by manifestations of complex proximal tubule dysfunction with low-molecular-weight proteinuria, hypercalciuria, nephrolithiasis, nephrocalcinosis, and progressive renal failure and that has material basis in mutation in the CLCN5 gene on chromosome Xp11. Extra-renal involvement is absent.
Identifier: DOID:0081453
Synonyms: DENT1; DENT DISEASE TYPE 1; Hypercalciuric Urolithiasis, X-Linked; Nephrolithiasis 2; Nephrolithiasis, hypercalciuria, x-linked; Nephrolithiasis, Hypercalciuric, X-Linked
Parent terms: is a Dent disease
